sulfate transmembrane transporter activity (GO:0015116)
Homo sapiens, miEAA, GO Annotations indirect mature

microRNAs (132):
hsa-miR-4716-3p hsa-miR-4743-5p hsa-miR-4306 hsa-miR-618 hsa-miR-500b-3p hsa-miR-6869-5p hsa-miR-124-3p hsa-miR-4294 hsa-miR-765 hsa-miR-4309 hsa-miR-324-5p hsa-miR-3922-3p hsa-miR-4701-5p hsa-miR-21-5p hsa-miR-548aq-3p hsa-miR-7106-5p hsa-miR-193b-3p hsa-miR-1200 hsa-miR-6887-3p hsa-miR-544b hsa-miR-4430 hsa-miR-6778-3p hsa-miR-1976 hsa-miR-216a-3p hsa-miR-660-3p
hsa-miR-3135b hsa-miR-548s hsa-miR-588 hsa-miR-3150b-3p hsa-miR-216b-5p hsa-miR-1303 hsa-miR-4324 hsa-miR-1825 hsa-miR-3175 hsa-miR-185-5p hsa-miR-215-5p hsa-miR-411-5p hsa-miR-4753-3p hsa-miR-199a-5p hsa-miR-3202 hsa-miR-3681-3p hsa-miR-6856-5p hsa-miR-483-5p hsa-miR-302d-5p hsa-miR-3176 hsa-miR-4465 hsa-miR-6870-5p hsa-miR-548x-3p hsa-miR-7515 hsa-miR-1-3p
hsa-miR-3125 hsa-miR-145-5p hsa-miR-513a-5p hsa-miR-548aj-3p hsa-miR-26b-5p hsa-miR-548am-3p hsa-miR-6727-3p hsa-miR-6773-3p hsa-miR-1247-3p hsa-miR-6875-3p hsa-miR-7111-5p hsa-miR-4435 hsa-miR-4722-3p hsa-miR-4659a-3p hsa-miR-192-5p hsa-miR-5698 hsa-miR-5195-3p hsa-miR-8085 hsa-miR-3187-3p hsa-miR-3928-3p hsa-miR-130b-5p hsa-miR-3190-5p hsa-miR-4667-3p hsa-miR-335-5p hsa-miR-222-3p
hsa-miR-6747-3p hsa-miR-3198 hsa-miR-4764-3p hsa-miR-4659b-3p hsa-miR-5693 hsa-miR-4712-5p hsa-miR-3152-3p hsa-miR-6859-5p hsa-miR-6758-5p hsa-miR-27b-3p hsa-miR-26a-5p hsa-miR-5582-3p hsa-miR-302b-5p hsa-miR-6791-3p hsa-miR-6876-5p hsa-miR-6879-3p hsa-miR-409-3p hsa-miR-891a-3p hsa-miR-4307 hsa-miR-6829-3p hsa-miR-4739 hsa-miR-1321 hsa-miR-770-5p hsa-miR-4756-5p hsa-miR-27a-3p
hsa-miR-6832-5p hsa-miR-5571-5p hsa-miR-4784 hsa-miR-6731-5p hsa-miR-548ae-3p hsa-miR-1297 hsa-miR-6871-3p hsa-miR-3065-3p hsa-miR-4279 hsa-miR-1289 hsa-miR-3156-5p hsa-miR-548ah-3p hsa-miR-3652 hsa-miR-3916 hsa-miR-4726-3p hsa-miR-33a-3p hsa-miR-215-3p hsa-miR-10a-5p hsa-miR-4644 hsa-miR-193b-5p hsa-miR-494-3p hsa-miR-4476 hsa-miR-6794-5p hsa-miR-6812-3p hsa-miR-199b-5p
hsa-miR-128-3p hsa-miR-7-5p hsa-miR-4640-3p hsa-miR-548j-3p hsa-miR-4723-5p hsa-miR-3914 hsa-miR-5697
